# SOHLH1 (spermatogenesis and oogenesis specific basic helix-loop-helix 1)

Organism: Homo sapiens
Source: ChEA3 tissue library, pancreas
Content: genes co-expressed with the factor in samples of this tissue

Co-expressed genes (300):
MARK2P12, MTND4P8, PCNAP1, LDHAL6DP, RPL31P40, RPL32P35, RP11-767C4.1, FAT1P1, RP11-72K17.1, SHISA3, MESTP3, RP11-672A2.7, RP11-557C9.1, PRELID3BP8, AWAT2, CTD-2517O10.5, MTND6P17, RP11-224O19.4, OR6C65, RPS17P14, OR10G4, OR1AA1P, RP11-72I2.1, RP11-277J24.1, RP11-478B11.2,
CYP46A4P, EEF1GP7, RPL36P18, RHOXF1P2, OPN1MW2, RP13-644M16.2, RP11-320N7.1, MRPL42P6, RP11-231N9.1, KB-1562D12.3, HAND1, RP11-707G14.8, RP11-781P14.3, RP11-406H23.5, CTB-20D2.1, HCRTR2, TYRP1, RP11-746P2.6, DEFB135, RP1-37N7.5, RP11-151G12.2, TEX46, RP11-717A5.1, CTD-2049O17.1, COX6CP3,
RPS3P1, RP11-69M1.1, LUM, RP13-147D17.1, RPS6P7, CTD-2540L5.9, RPL39P6, RP11-807H22.5, CTD-2336H13.1, OR13F1, CLIC4P1, RPS3AP14, RP11-62H7.2, CTC-498M16.3, IGFBP3, OR10G9, FSHR, DCN, RP11-368J22.2, RSPO2, RP11-21M7.2, RPS3AP15, B3GNTL1P1, OR5A1, ATP6V1G1P3,
CCDC177, NUDT10, C19orf67, ALOX15, TPPP2, KB-1592A4.16, RPL26P3, AC117947.1, RP4-799G3.1, APOA5, RP11-629F19.1, RP11-235G24.2, SERTM2, CCDC3, SOSTDC1, PROK1, NDUFA3P3, TMEM35A, RP11-49K24.5, OPN1MW, DLX5, RP11-379B18.1, MTND5P9, PRDM6, OR7E10P,
CTC-260E6.9, GSTA8P, RHOXF1P3, RPSAP23, CFHR5, TNNI1, ADRB3, RP11-349G13.1, RP11-305O4.2, AP005242.1, CH507-42P11.1, MAP1LC3P, RPS7P12, RPSAP40, PRAC1, TMPOP2, RP11-50I19.1, ZMYND19P1, RP11-296O14.2, SLN, RP4-612C19.2, RP11-434D2.11, RNASEH1P2, CTD-2375G15.1, TCF21,
RNASEH1P1, SLC5A12, AC023271.1, OLFML1, ANGPTL6, IL36G, RP13-347D8.7, RP11-548K12.2, BAMBI, ARL4AP2, RP4-687K1.2, PITX2, CCDC160, TRPC5OS, RBMX2P1, AC021876.4, RP11-626I20.1, RPL7AP3, CHCHD4P3, PRPSAP2, BHMT, ZIC3, SMIM17, RP11-486G15.1, TMEM88,
RP11-181D18.4, ZCCHC12, RP11-545M17.2, MGARP, RP11-304C12.4, IGSF23, RP4-798A17.5, TEX55, RP11-78F17.3, TMEM98, CTD-2265D6.2, RP11-261B23.2, PCNPP3, RPL7AP65, ERLEC1P1, PLAC1, PLPP7, RP3-405J10.5, SPRR2F, AC007560.1, MCRIP2P1, ADAM18, PDE1A, PCDH11X, NHERF1,
FGF10, PHEX, PPM1AP1, MTMR8, DOK4, RP11-576C12.1, FBXL21P, RARRES2P1, RSPO3, GPR20, FEZ1, C19orf12, GOT1L1, RP11-673D15.7, RERG, RP11-144C15.2, SERBP1P6, SMTNL2, BOLA2P3, EGFLAM, LIN52, RP11-163G10.4, RP11-255H23.5, AC111200.7, XXBAC-BPGBPG34I8.1,
BEND7P1, INHBC, PHB1P13, CSDC2, RP11-747H12.5, MORF4L2, FAM110B, ZFHX4, SETP12, TBX22, MEST, NAT2, AP000866.1, RSPRY1, PTN, RP11-60E8.4, ATP6V0D2, RP11-299J3.6, GULOP, ST6GALNAC3, LDHA, RP11-662B19.1, TPI1, RPSAP74, S100G,
RP11-73B8.2, SPSB4, DNAAF2, PJA1, RP11-84A14.6, HSPD1P9, MLLT11, EIF4A1P12, KDELR3, PRCD, MARCHF3, RP1-261D10.1, NREP, RP11-91P24.1, CCL27, WASF1, MTNR1A, CTD-2503O16.1, CTB-60B18.23, AC009133.22, CA14, RP13-644M16.3, KCNV2, CAMK1G, RPL17P17,
MAGED2, TAS2R1, SLC17A1, AGTR2, RARS2, PRR13P2, MAGED1, RP11-403E24.1, TDRD15, CFAP20DC, RCN2, RPSAP21, ART5, ZNF232, GPC3, UBE2E2, YIPF5, CTD-2005D20.1, ALX1, RP11-613F22.6, AC006994.1, ENO3, PRELID1P4, RP1-138B7.4, RP1-27C22.1,
MPTX1, UPRT, TTLL1, TMEM200B, HHIP, MYOZ3, TADA3, HDAC2, AC016582.2, CRHR2, C8orf58, ZNF610, ECI2, RP11-93O14.1, DCPH1, RP11-49E18.1, GREM2, FAHD2P1, RP11-713H12.1, RPS26P11, PRG2, MAGEF1, ELAVL1, COX7CP1, SPANXB1
